Organism: Homo sapiens
Source: Harmonizome dataset GeneRIF Biological Term Annotations
Set type: biological term
Association: gene-biological term associations from literature-supported statements describing functions of genes
Measurement: association by literature curation

Genes (7):
- PLSCR1 (phospholipid scramblase 1)
- CD55 (CD55 molecule (Cromer blood group))
- NTRK1 (neurotrophic receptor tyrosine kinase 1)
- CR2 (complement C3d receptor 2)
- C3 (complement C3)
- CR1 (complement C3b/C4b receptor 1 (Knops blood group))
- RUNX1 (RUNX family transcription factor 1)

Gene set: scr
